Mefloquine hydrochloride
Homo sapiens, DSigDB

Evidence: approved drug, PubChem bioassay activity

Targets (19):
- APAF1 (apoptotic peptidase activating factor 1)
- AR (androgen receptor): Potency 33.4915 uM
- ATXN2 (ataxin 2): Potency 39.8107 uM
- BARD1 (BRCA1 associated RING domain 1)
- BRCA1 (BRCA1 DNA repair associated)
- CYP19A1 (cytochrome P450 family 19 subfamily A member 1): Potency 23.7101 uM
- DRD1 (dopamine receptor D1)
- ESR1 (estrogen receptor 1): Potency 2.371 uM; Potency 26.8325 uM
- GNA15 (G protein subunit alpha 15)
- IDH1 (isocitrate dehydrogenase (NADP(+)) 1): Potency 9.2 uM
- MDM2 (MDM2 proto-oncogene)
- MDM4 (MDM4 regulator of p53)
- OPRD1 (opioid receptor delta 1)
- OPRM1 (opioid receptor mu 1)
- PPARD (peroxisome proliferator activated receptor delta): Potency 13.3322 uM
- RGS4 (regulator of G protein signaling 4)
- TAAR1 (trace amine associated receptor 1)
- TDP1 (tyrosyl-DNA phosphodiesterase 1): Potency 2.9855 uM; Potency 12.9953 uM
- UBE2N (ubiquitin conjugating enzyme E2 N)
